Organism: Homo sapiens
Source: Enrichr library Rummagene kinases
Set type: gene sets mined from supplementary tables of open-access papers
Resource: https://rummagene.com/

Genes (27):
CA12, CALML5, CP, CPB1, DNAJC12, ERBB2, FGG, GATA3, GFRA1, GRB7, MMP1, NAT1, NAT2, PADI2, PSMD3, RRM2, S100A8, S100A9, SCUBE2, SDC1, SERPINA3, SLC39A6, SLPI, STC2, TFF1,
TFF3, TRPS1

Gene set: PMC4116208-pone.0103514.s007.xls-LuminalLike Vs HER2-Gene Symbol ERBB2
Study: PMC4116208
